layer formation in cerebral cortex
Rattus norvegicus, Gene Ontology annotations

The detachment of cells from radial glial fibers at the appropriate time when they cease to migrate and form distinct layer in the cerebral cortex.

Identifier: GO:0021819
Parent terms: is a anatomical structure formation involved in morphogenesis; part of cerebral cortex radial glia-guided migration
Child terms with annotated genes: negative regulation of cell motility involved in cerebral cortex radial glia guided migration (1)
Aspect: biological process
Evidence codes: ISO sequence orthology; ISS sequence or structural similarity

Genes annotated directly (4):
- Adgrg1 (adhesion G protein-coupled receptor G1): involved in, ISS; ISO
- Col3a1 (collagen type III alpha 1 chain): involved in, ISO
- Dab2ip (DAB2 interacting protein): involved in, ISS; ISO
- Reln (reelin): acts upstream of or within, ISO | involved in, ISS; ISO

Genes annotated directly: acts upstream of or within, ISO (12):
Pafah1b1, Gli3, Lrp8, Nr2e1, Cdk5, Mboat7, Ulk4, Socs7, Cdk5r1, Ctnnb1, Dcx, Cdk5r2

Further genes annotated to more specific terms (1):
Bmerb1
